Gene list: endocardium
Species: Danio rerio
Database: FishEnrichr library Phenotype GeneRIF Predicted zscore
Set type: genes predicted for the term from their co-expression with genes already linked to it

Genes (100):
ackr3b, add3a, adgra2, ahr2, amotl2a, angptl2b, apln, aqp8a.1, bmp10, cav1, ccdc80, cdh5, cmlc1, cnn2, crb3a, creb3l2, crim1, crip2, csrp1a, ctsk, cyp17a1, dhh, dll4, dpt, dusp6,
dysf, ednraa, egfl7, egfra, ehd1b, epas1b, ephb4b, erg, flt1, flt4, fosl2, foxc1a, foxc1b, gas6, gata5, gna12a, gna13a, hes1, hey2, hspa12b, hspb7, igf2b, il6st, itgb1a, kank2,
kdm6ba, kdr, kdrl, klf6a, krt8, ltbp3, macf1a, mafba, mcamb, meis1b, mmp14b, mmp2, msna, msrb3, musk, mvp, myh11a, mylk3, myo18ab, myo1cb, myod1, nkx2-5, notch1b, notch2, nppa,
pdgfrb, piezo1, pmelb, prdm5, prkar1aa, rhoua, rock2a, scinla, sele, six1b, socs3a, sox18, spns2, spry4, srgap2, tek, tgfb3, tie1, tmem88a, tnfrsf1a, trpv4, urp1, vclb, vegfaa, vgll4b
